microRNA: hsa-miR-9-3p
Species: Homo sapiens
Database: DIANA-TarBase v9

Targets supported by HITS-CLIP (121):
- CCDC117 (coiled-coil domain containing 117)
- ANP32B (acidic nuclear phosphoprotein 32 family member B)
- XPO7 (exportin 7)
- SGTB (small glutamine rich tetratricopeptide repeat co-chaperone beta)
- MTCL3 (MTCL family member 3)
- GABRG2 (gamma-aminobutyric acid type A receptor subunit gamma2)
- NCOA2 (nuclear receptor coactivator 2)
- WDR26 (WD repeat domain 26)
- IFT20 (intraflagellar transport 20)
- AFF4 (ALF transcription elongation factor 4)
- RBM24 (RNA binding motif protein 24)
- NUP188 (nucleoporin 188)
- AMFR (autocrine motility factor receptor)
- SCN1A (sodium voltage-gated channel alpha subunit 1)
- IDH2 (isocitrate dehydrogenase (NADP(+)) 2)
- MYH9 (myosin heavy chain 9)
- ARAP2 (ArfGAP with RhoGAP domain, ankyrin repeat and PH domain 2)
- UXS1 (UDP-glucuronate decarboxylase 1)
- DEPTOR (DEP domain containing MTOR interacting protein)
- KCTD3 (potassium channel tetramerization domain containing 3)
- TMEM131 (transmembrane protein 131)
- SLC40A1 (solute carrier family 40 member 1)
- SRSF10 (serine and arginine rich splicing factor 10)
- CIART (circadian associated repressor of transcription)
- MYH10 (myosin heavy chain 10)
- TBL1XR1 (TBL1X/Y related 1)
- ENSG00000283761
- NAV2 (neuron navigator 2)
- SYNRG (synergin gamma)
- SEC61A2 (SEC61 translocon subunit alpha 2)
- HECTD1 (HECT domain E3 ubiquitin protein ligase 1)
- INPP5F (inositol polyphosphate-5-phosphatase F)
- CLTC (clathrin heavy chain)
- AGL (amylo-alpha-1,6-glucosidase and 4-alpha-glucanotransferase)
- BCL11A (BCL11 transcription factor A)
- RAB2A (RAB2A, member RAS oncogene family)
- KCNT2 (potassium sodium-activated channel subfamily T member 2)
- ONECUT2 (one cut homeobox 2)
- DR1 (down-regulator of transcription 1)
- TIMM17A (translocase of inner mitochondrial membrane 17A)
- RSBN1 (round spermatid basic protein 1)
- YWHAZ (tyrosine 3-monooxygenase/tryptophan 5-monooxygenase activation protein zeta)
- SRP72 (signal recognition particle 72)
- EIF4G3 (eukaryotic translation initiation factor 4 gamma 3)
- FAR1 (fatty acyl-CoA reductase 1)
- ECPAS (Ecm29 proteasome adaptor and scaffold)
- MAP1B (microtubule associated protein 1B)
- UBE2J1 (ubiquitin conjugating enzyme E2 J1)
- NBEA (neurobeachin)
- PAFAH1B1 (platelet activating factor acetylhydrolase 1b regulatory subunit 1)
- RNF2 (ring finger protein 2)
- MNAT1 (MNAT1 component of CDK activating kinase)
- EML5 (EMAP like 5)
- CRNKL1 (crooked neck pre-mRNA splicing factor 1)
- ADGRB3 (adhesion G protein-coupled receptor B3)
- PCF11 (PCF11 cleavage and polyadenylation factor subunit)
- ANKS1A (ankyrin repeat and sterile alpha motif domain containing 1A)
- CNKSR2 (connector enhancer of kinase suppressor of Ras 2)
- PIAS1 (protein inhibitor of activated STAT 1)
- PDE1A (phosphodiesterase 1A)
- FANCL (FA complementation group L)
- CHD2 (chromodomain helicase DNA binding protein 2)
- ERP44 (endoplasmic reticulum protein 44)
- RAB3IP (RAB3A interacting protein)
- NRN1 (neuritin 1)
- SLC35B2 (solute carrier family 35 member B2)
- TOGARAM1 (TOG array regulator of axonemal microtubules 1)
- DCUN1D4 (defective in cullin neddylation 1 domain containing 4)
- ERBIN (erbb2 interacting protein)
- DNAJA1 (DnaJ heat shock protein family (Hsp40) member A1)
- NDUFV2 (NADH:ubiquinone oxidoreductase core subunit V2)
- CACNA1E (calcium voltage-gated channel subunit alpha1 E)
- WDFY3 (WD repeat and FYVE domain containing 3)
- INO80D (INO80 complex subunit D)
- MN1 (MN1 proto-oncogene, transcriptional regulator)
- STC1 (stanniocalcin 1)
- ZMIZ1 (zinc finger MIZ-type containing 1)
- UBR3 (ubiquitin protein ligase E3 component n-recognin 3)
- GABPB2 (GA binding protein transcription factor subunit beta 2)
- ENSG00000255330
- DNM3 (dynamin 3)
- ATF7IP (activating transcription factor 7 interacting protein)
- GHITM (growth hormone inducible transmembrane protein)
- CELF2 (CUGBP Elav-like family member 2)
- SEC62 (SEC62 preprotein translocation factor)
- U2SURP (U2 snRNP associated SURP domain containing)
- RARG (retinoic acid receptor gamma)
- CSGALNACT1 (chondroitin sulfate N-acetylgalactosaminyltransferase 1)
- KAT6B (lysine acetyltransferase 6B)
- CDC6 (cell division cycle 6)
- ENSG00000289027
- UPF2 (UPF2 regulator of nonsense mediated mRNA decay)
- SATB2 (SATB homeobox 2)
- MYO9A (myosin IXA)
- SLITRK2 (SLIT and NTRK like family member 2)
- CPEB3 (cytoplasmic polyadenylation element binding protein 3)
- IPO5 (importin 5)
- EIF2S3 (eukaryotic translation initiation factor 2 subunit gamma)
- NOP9 (NOP9 nucleolar protein)
- ATP6V1G1 (ATPase H+ transporting V1 subunit G1)
- ENSG00000285953
- NSA2 (NSA2 ribosome biogenesis factor)
- ZBTB1 (zinc finger and BTB domain containing 1)
- AFDN (afadin, adherens junction formation factor)
- ARHGAP5 (Rho GTPase activating protein 5)
- KCTD8 (potassium channel tetramerization domain containing 8)
- TTLL7 (tubulin tyrosine ligase like 7)
- SP4 (Sp4 transcription factor)
- RPS6KB1 (ribosomal protein S6 kinase B1)
- TNKS (tankyrase)
- NALF1 (NALCN channel auxiliary factor 1)
- PRKAA1 (protein kinase AMP-activated catalytic subunit alpha 1)
- APBB2 (amyloid beta precursor protein binding family B member 2)
- DLG2 (discs large MAGUK scaffold protein 2)
- FAM135A (family with sequence similarity 135 member A)
- ZNF292 (zinc finger protein 292)
- KBTBD2 (kelch repeat and BTB domain containing 2)
- DTNA (dystrobrevin alpha)
- RBM6 (RNA binding motif protein 6)
- RFX7 (regulatory factor X7)
- ADGRL3 (adhesion G protein-coupled receptor L3)

Targets supported by HITS-CLIP, PAR-CLIP (20):
DNAJA2, ACTR2, PLCB1, ARL4A, MLLT10, AKAP11, YWHAH, KRIT1, ZNF462, UGCG, PDHA1, RAD23B, NRIP1, DLD, ZSWIM6, LARP1, PAN3, ASCC3, SREK1, PPP4R2

Targets supported by HITS-CLIP, PAR-CLIP, RNA-Seq (9):
PPP1CB, YIPF5, LRP6, CRIM1, SLC71A1, OSBPL3, SPRED1, RAPGEF2, MTDH

Targets supported by HITS-CLIP, RNA-Seq (12):
- ETNK1 (ethanolamine kinase 1)
- ZNF664 (zinc finger protein 664)
- VKORC1L1 (vitamin K epoxide reductase complex subunit 1L1)
- NEK7 (NIMA related kinase 7)
- GFPT1 (glutamine--fructose-6-phosphate transaminase 1)
- PDCD4 (programmed cell death 4)
- AHCYL1 (adenosylhomocysteinase like 1)
- CNOT6 (CCR4-NOT transcription complex subunit 6)
- VDAC1 (voltage dependent anion channel 1)
- FN1 (fibronectin 1)
- SHMT1 (serine hydroxymethyltransferase 1)
- FBXO28 (F-box protein 28)

Targets supported by Luciferase Reporter Assay (1):
- GNAI1 (G protein subunit alpha i1)

Targets supported by PAR-CLIP (518):
PTPN14 USP25 NR3C1 UBE3C RBM12B DORIP1 PALM2AKAP2 XRN2 FBXO21 BBX YWHAE NUP205 FKBP4 CFL2 TET3 OLA1 GNA13 LAPTM4A EEF1A1 RBM47 GARRE1 CERS2 MCL1 TRIAP1 RAP1A
CRK NDFIP1 TOP2A SHOC2 BHLHE22 CDK13 HERPUD1 DUSP28 CRBN ZNF268 PCDH9 MEX3B SIK1 ENSG00000286235 CAMSAP2 RBM12 HDAC3 VPS37B DYNC1LI2 GRHL2 CSNK2A1 SLITRK4 KLLN EFTUD2 WSB1
PHF12 ZNF724 EVI2A ELP4 CREB3L3 SLK MAF1 POLR1B BCLAF1 AKIRIN1 UGT8 CCT3 MBD2 FRS2 PLEKHA5 E2F3 ZKSCAN4 USP31 HSP90AB1 PARP2 VEZF1 CD74 CSMD2 GSTM3 ABHD17B
ZNF776 RNF38 MRPL19 PIK3R1 DRG1 RORA CAPRIN2 TEF GET4 EHMT1 RHOA ZNF431 CLOCK RIT1 CDCA3 ZNF560 ZFYVE16 CSTF2T HNRNPA0 SALL4 POLR3B SMC6 TANC2 SENP5 NCDN
DICER1 FUBP1 CGAS LRRC58 RSF1 SEPHS2 SMNDC1 MMUT KLHL14 ASB6 SLC35A1 PPM1G DGKH POLR1A LARP4 FIGN CCNT1 MGAT5 KPNA5 PCDHA9 RNF139 NUP107 ACOT7 HMGN3 POM121
AP3M1 BAIAP2L1 DMD PRDM2 FNIP1 SEC24A RAB8B UBE3A RALA IST1 SAMTOR PUM3 IKZF2 ZFX VPS4B ZNF148 PPP1R8 PAXX SRSF1 MBNL1 ERC1 ACTB GRB2 CXCR3 NBEAL1
RAP2B GPER1 COL1A1 EIF4A2 AGO2 ITSN2 POLR3G PARG TAB2 USP42 GABPB1 ARLN CHD9 SRSF6 BRI3BP HSPBP1 PSMD11 SNRK ZNF503 FLNA DCUN1D1 KITLG TMED4 HMGB1 XPO4
LIMA1 SAR1A TENT5C RMC1 ZNF92 OTUD7B SYNJ1 MICU1 RPA1 SEMA7A SUPT20H SLC39A14 BTBD3 ABHD12 JARID2 ZFP91 PIP5K1A SKP1 CHTOP MDM2 RNF125 MALT1 VASH2 ACTG1 BCAT1
HSPA4L RNF157 ZNF207 ELOVL5 FASTKD4 TCAIM ANKRD10 MED21 MTA2 POLE3 TOR1AIP2 POU2F2 RNF149 CDC20 HNRNPA2B1 ZBTB43 TMEM39A LONRF1 S1PR1 SLC25A38 R3HDM4 WASL BFAR MAPK8IP3 TARDBP
DFFA VPS13C ADIPOR2 PTPN4 RGS10 RNF44 DKK1 ZNF827 ILF2 BRINP3 OSGIN2 ZBTB10 CCDC126 ZFHX3 GANAB ATP5PB U2AF2 MSL2 NFATC3 DLX1 TRIP12 DHX9 MAGEL2 PDE7A EZR
NNT ENTPD1 SLC38A2 ADD3 MARCHF5 ZNF639 MCM4 ATOSA PLEKHO1 NHLRC2 MAML1 USP46 RIC1 TTC17 EME1 GDF11 GTPBP2 ZNF513 AP1G1 ZBTB18 APPL2 ARL5B SUCLA2 SLC2A14 SEC16A
BNIP3 MBD6 NDUFAF4 FLT1 EFR3A DNAJC7 RAP1B JADE1 TMEM267 HEATR6 CST3 MED14 NMI RRM2B OSTC ABCG1 PPP1R15B B4GALT6 PPP2CB GAPVD1 ELK3 RAB11A PPTC7 ATG9A HNRNPR
PTPRC ZNF117 MIDEAS USP33 SART3 MLLT3 NUP155 FAU KIF20A SOCS4 PKM DNAJC25-GNG10 SLC12A2 SLC39A6 PRPF3 VCL RTF1 DCTN4 SNX12 DYNLL2 SYPL1 BRK1 KANSL1 ZMYM1 ZNF561
KCNA3 ADNP PARD6B RC3H2 BROX CNST ZNF251 ISG20L2 LSM8 SLC17A7 MAPDA YWHAB VWA3B MCM6 LEMD3 SLC6A6 CYFIP2 FAM241A XRCC5 TXNL1 GNL3L CISD1 CPSF6 ORC2 BTG1
ANXA2 UBE2D3 TMEM25 PRDM4 RNF217 CD274 NUP98 WAC ETS2 KIFC1 PARP11 ARNT UBAP1 PABPC1 ZNF326 STAT3 ANKRD17 TMED8 PTBP1 NSMCE3 MRFAP1 PCNX1 SPRED2 HSP90B1 ZNF714
NUP214 CREBZF RNFT2 SLC25A5 SETD7 ANKRD50 QKI EYA4 KPNB1 PBRM1 SYNGR2 NUP54 CWC27 MEX3C NUDT19 PCGF1 SLBP PLK3 MKNK2 PSMD12 MED13 SMG1 ADGRL2 ZNF107 GLCE
HIRA BTBD9 TMEM168 ENSG00000197991 MTPN RREB1 CCNT2 CPEB2 ZNF680 SLC35A5 SMAD2 TAOK1 ZNF43 ZNF716 MRTO4 KMT2D EMILIN2 TOLLIP SOCS1 ARHGAP39 PPP3R1 FHIP2A TEX264 TAB3 ZNF675
PRP4K PTEN ITGB8 GCSAM SPPL2A PEG10 PPP1R16A VEGFA EIF3J SH3GLB1 XPOT SMURF2 EPC2 NAB1 TSPAN3 BRCA1 GPI PREB HAPSTR1 CREBBP TCFL5 NAA30 MYO1E CERS5 TUT4
JMY IGF2BP2 LIFR TOPBP1 NIP7 ZNF281 CDV3 RTN4 OAT KIF5B PARP1 AZIN1 TIPARP MIER3 GATAD1 NAP1L1 FOXJ3 PTP4A2 MICOS10 DDX3X FSD1L PPM1A RAD21 SGK3 GTF2A1
RBM39 CAPZA1 ATP5MC2 PCDHGA12 WASF1 SUGT1 RBM19 SAMD8 MTF2 ELAVL1 TCF4 TUBA1A KHDRBS1 GPATCH8 ZC3H12C C5orf24 NARS2 NUP88 RAD51AP1 LRP10 CHORDC1 ZBTB7A SBNO1 KLHL15 THUMPD1
LMF2 LCOR KMT2E GINS4 POP1 STK35 SYNE3 KMT2C GPR63 RRM1 TASOR2 SLC25A3 LYPLA1 GDA GAB3 PHIP TNRC6A DEK

Targets supported by PAR-CLIP, RNA-Seq (57):
ANO6 ARFIP1 ARMC10 ATP1B1 BRWD3 C21orf91 CLASP2 CREBL2 CRYBG1 CSDE1 CYLD CYP1B1 DAZAP1 DCP2 E2F7 FNDC3B GNG12 GPD2 HIPK3 IGF1R ITPRIPL2 KAT2B LIN7C MBTPS2 MIB1
MSMO1 MZT1 NR1D2 NXT2 OTUD4 PRKAB2 PRKAR1A PSMA4 RAB11FIP2 RAB14 RAP2A RBFOX2 RBPJ RELL1 RIMOC1 RMND5A RPS6KA3 SIAH2 SMARCC1 SOX4 SPOPL STARD4 SUMF1 TEAD1 TNIK
TRIM24 WWTR1 YOD1 ZBTB20 ZBTB41 ZC3H7B ZDHHC20

Targets supported by RNA-Seq (375):
ABCC3, ACSL4, ACTL6A, ACVR2B, ADAM9, ADAMTS15, ADCY3, ADGRG1, ADIPOR1, AGFG1, AHNAK2, AJUBA, AK4, AMIGO2, AMMECR1, AMOTL2, ANKFY1, ANKRD1, ANLN, APAF1, APP, ARHGEF17, ARHGEF40, ARK2C, ARL5A,
ARL8B, ARPP19, ASAP2, ASPH, ATP5MC1, ATP7A, AXL, BAK1, BICC1, BLCAP, BMP2K, BMPR1A, BMPR2, BNC2, BNIP3L, CAP2, CAPN2, CARNMT1, CASP7, CAV1, CBL, CCDC152, CCN2, CCN5, CCNA2,
CD109, CDA, CDC27, CDC50A, CDH2, CDK6, CDKL5, CDKN1C, CDR2L, CEMIP2, CFAP97, CHIC1, CHRAC1, CHURC1, CKS1B, CLDN1, CLDN4, CMTM3, CMTM6, COL16A1, COL4A3, COPS2, COX7A2L, CPD, CTDSP2,
CUX1, CXADR, CYBRD1, CYP24A1, CYSRT1, CYTH1, CYTH3, DAP, DDHD2, DENND3, DENND5B, DENND6A, DESI2, DHX33, DIAPH3, DIXDC1, DLG1, DNAJB2, DNAJC5, DOK7, DPY19L1, DSC2, DUT, E2F1, ECE1,
EEA1, ELMOD2, EMP1, EOGT, EPHB2, EPN2, EPPK1, EPS8L2, F2R, F3, FADD, FAM91A1, FAT4, FBLN5, FBXL13, FBXL17, FBXO32, FDX1, FGF2, FNBP1L, FOXE1, FOXQ1, FRMD6, FSTL1, FSTL3,
FZD2, GAS1, GLIPR2, GLO1, GLS, GMFB, GNS, GOLM2, GOLT1B, GPD1L, GPR180, HAS2, HEATR5A, HECA, HEG1, HGSNAT, HOXB5, HS6ST2, HSPG2, HTR1D, ICMT, ID3, IDE, IFI44L, IGF1,
IGFBP3, IL18, IMPDH1, INO80C, ITGB1, ITGB4, JAG1, JAZF1, JKAMP, JUN, KANK2, KANSL3, KCNJ12, KCTD9, KIAA1217, KIRREL1, KLC4, KRT7, KRT80, LAMB3, LAMP1, LANCL1, LBH, LDLRAD4, LGR5,
LIMS1, LIPG, LMBR1, LPGAT1, LPL, LRRC57, LTBP2, LYPD1, MAP2, MAP3K2, MBLAC2, MBNL3, ME2, METAP1, MEX3D, MGLL, MINDY2, MISP, MITF, MOB1A, MRS2, MSANTD4, MSRB3, MTMR12, MTR,
MYO10, MYPN, NAA20, NCEH1, NEDD4L, NEDD9, NFATC2, NIPA2, NOTUM, NR4A3, NRP1, NSUN2, NT5E, NTN4, NUAK1, NUP50, OAZ1, OGFRL1, OLFML2A, OTULIN, P3H3, P4HA2, PABPC4L, PAFAH1B2, PANX1,
PAQR3, PCDHAC2, PCGF5, PCMTD1, PDGFRB, PDLIM7, PDP1, PFKFB4, PGM2L1, PHACTR2, PHLDA3, PHLDB1, PHTF1, PHTF2, PID1, PINK1, PITPNM3, PKN2, PLCXD2, PLEKHA3, PLXDC2, PLXNA2, PLXNB1, PLXND1, PMEPA1,
PNPLA8, PODXL, POGLUT3, POPDC1, PPL, PPP1R12A, PPP1R13L, PPP2R1B, PRKAA2, PRRG1, PTHLH, PTPRB, RAB27B, RALGPS2, RASSF8, RBMS1, RBMS2, RCC2, RCHY1, RCN2, REEP3, RGPD5, RHOBTB3, RHOF, RIOK3,
RNF182, ROCK2, RPS6KA2, RRN3, RRP1B, RTL8B, SACK1B, SAMD9, SAMHD1, SC5D, SDC4, SEMA3C, SEPTIN10, SERINC3, SERP1, SERPINB5, SERPINE1, SESN3, SFMBT1, SGMS2, SHISAL1, SLC15A4, SLC22A3, SLC22A4, SLC22A5,
SLC25A32, SLC26A2, SLC2A1, SLC2A3, SLC30A6, SLC30A7, SLC30A9, SLC36A1, SLC39A10, SLC44A1, SLC4A7, SLC5A3, SLC7A2, SMAD6, SMARCA1, SNTB2, SNX7, SORL1, SPATA31A3, SPIN4, SQLE, SSTR1, SSX2IP, STK24, STK39,
STS, STX6, STXBP5, STYX, SYNPO, TACC1, TBC1D2, TDG, TDP2, TFDP2, TGFB2, TGFBI, TGFBR1, TGFBR2, TGFBR3, THBS1, TINAGL1, TLL1, TMED10, TMEM245, TMEM38B, TMEM43, TMEM64, TMTC3, TNFRSF21,
TNFSF9, TNKS2, TNPO1, TNS4, TOGARAM2, TPD52, TPD52L2, TPRG1L, TRPM7, TSC22D4, TSPAN12, UBE2A, UHMK1, ULK1, UNC13D, VASN, WDR1, WDR11, XRN1, YAP1, ZBED4, ZBTB44, ZER1, ZNF512, ZNF704

Targets supported by RNA-Seq, qCLASH (1):
DCBLD2

Targets supported by qCLASH (2):
- LOC128125822 (uncharacterized LOC128125822)
- EREG (epiregulin)
